Organism: Homo sapiens
Source: Enrichr library lncHUB lncRNA Co-Expression
Set type: genes whose expression correlates most with the named gene across public RNA-seq samples
Resource: https://amp.pharm.mssm.edu/lnchub/

Genes (100):
SERPINA9, CD180, POU2AF1, NLRP11, HCLS1, TNFRSF13C, IRF8, SPATC1, GCSAM, KLHL6, BLK, ELL3, TLR9, CLECL1, SNX11, LTA, CARMIL2, GRAP, LPXN, SP140, CD27, EBI3, ARHGAP25, IGFLR1, TIPE2,
FCMR, PTPRCAP, BATF, PAX5, GP1BA, LY86, CD19, MCOLN2, FCRL3, HLA-DOB, WDFY4, TNFRSF17, CD83, IL40, VPREB3, HMHB1, PLA2G2D, PCED1B, CD79B, CORO1B, CD48, TCL1A, TBC1D10C, CD22, MAP4K1,
KBTBD8, CD37, LY9, MEF2B, NIBAN3, TLR10, LIMD2, CD72, SCIMP, ISG20, ERFL, BTK, GNGT2, CCDC195, SHISA8, SPMIP7, CORO1A, RHOH, LTB, SEPTIN1, CCL17, IL4, ZNF831, WAS, NCF1,
CNR2, ICAM3, IL21R, BORCS8-MEF2B, IL12RB1, MS4A1, IZUMO4, SH2B2, SHISAL2A, STAG3, AICDA, CD79A, DTX1, BFSP2, NLRP4, FCER2, TRIM42, SASH3, SIT1, ZC3H12D, FERMT3, DNAJC5B, FCRL2, GTSF1L, POLD4

Gene list: LINC01754
